Gene set: PMC10141502__F1
Species: Homo sapiens
Database: Harmonizome dataset PFOCR Pathway Figure Associations 2024
Description: Nutrigenomic profiling of reduced specification diets and phytogenic inclusion effects on critical toll-like receptor signaling, mitogen-activated protein kinase-apoptosis, and PI3K-Akt-mTOR gene components along the broiler gut (Pathway Figure Optical Character Recognition, )
Study: PMC10141502
Link: https://pfocr.wikipathways.org/figures/PMC10141502__F1.html
Set type: pathway
Association: protein-pathway associations extracted from figures in published literature
Measurement: association by literature curation

Genes (12):
- CHUK (component of inhibitor of nuclear factor kappa B kinase complex)
- TLR4 (toll like receptor 4)
- IL6 (interleukin 6)
- LITAF (lipopolysaccharide induced TNF factor)
- HRAS (HRas proto-oncogene, GTPase)
- TSC2 (TSC complex subunit 2)
- TRAF6 (TNF receptor associated factor 6)
- MYD88 (MYD88 innate immune signal transduction adaptor)
- LTA (lymphotoxin alpha)
- TLR3 (toll like receptor 3)
- IRF3 (interferon regulatory factor 3)
- FAS (Fas cell surface death receptor)
